# retinitis pigmentosa 11

Organism: Homo sapiens
Source: GenCC gene-disease validity submissions

Genes (1):
- PRPF31 (pre-mRNA processing factor 31): definitive (autosomal dominant, Ambry Genetics); strong (autosomal dominant, Labcorp Genetics (formerly Invitae)) PMID:11545739 PMID:16799052; definitive (autosomal dominant, G2P); strong (autosomal dominant, PanelApp Australia) PMID:32014492

Identifier: MONDO:0010828
